Organism: Drosophila melanogaster
Source: Gene Ontology annotations
Aspect: biological process
Evidence codes: IBA biological aspect of ancestor; IEA electronic annotation; IEP expression pattern; IGI genetic interaction; IMP mutant phenotype

Genes annotated directly (12):
- CG13001 (uncharacterized protein): involved in, IBA
- Elba1 (Early boundary activity 1): involved in, IEA
- Elba2 (Early boundary activity 2): involved in, IEA
- erm (earmuff): involved in, IGI with IntS8 PMID:31018143
- insv (insensitive): involved in, IEA; IBA
- IntS1 (Integrator 1): involved in, IMP PMID:31018143
- IntS2 (Integrator 2): involved in, IMP PMID:31018143
- IntS8 (Integrator 8): involved in, IMP PMID:31018143
- mnb (minibrain): involved in, IEP PMID:27510975
- nerfin-1 (nervous fingers 1): involved in, IMP PMID:18309086; IMP PMID:28242614
- omd (oocyte maintenance defects): involved in, IMP PMID:31018143
- pnt (pointed): involved in, IMP PMID:27510969

Further genes annotated to more specific terms (9):
mbt, Mcm10, mop, Nf-YB, oc, Raf, Ras85D, RasGAP1, rl

GO term: positive regulation of neuron differentiation
Any process that activates or increases the frequency, rate or extent of neuron differentiation.
Identifier: GO:0045666
Synonyms: up regulation of neuron differentiation; up-regulation of neuron differentiation; upregulation of neuron differentiation
Parent terms: is a positive regulation of cell differentiation; is a regulation of neuron differentiation
Regulates: positively regulates neuron differentiation
Child terms with annotated genes: positive regulation of photoreceptor cell differentiation (9)
